microRNA set: Highly expressed in Myofibroblast
Species: Rattus norvegicus
Database: miEAA, Cellular miRNAome Highly expressed mature

microRNAs (12):
rno-miR-100-5p, rno-miR-10a-5p, rno-let-7c-5p, rno-miR-99b-5p, rno-miR-222-3p, rno-miR-21-5p, rno-miR-92a-3p, rno-miR-143-3p, rno-let-7f-5p, rno-miR-127-3p, rno-miR-22-3p, rno-miR-191a-5p
